# familial glucocorticoid deficiency

Organism: Homo sapiens
Source: DISEASES (Jensen lab), knowledge channel; confidence from 1 to 5

An adrenal cortex disease that is characterized by insufficient production of glucocorticoids.

Genes annotated directly: confidence 5, MedlinePlus (5):
MC2R, MCM4, MRAP, NNT, TXNRD2

Identifier: DOID:0080620
Parent terms: is a adrenal gland disease
